Disease: spondyloepimetaphyseal dysplasia, Pakistani type
Species: Xenopus tropicalis
Database: Alliance of Genome Resources disease annotations
Description: A spondyloepimetaphyseal dysplasia that is characterized by short stature, short and bowed lower limbs, mild brachydactyly, kyphoscoliosis, abnormal gait, enlarged knee joints, precocious osteoarthropathy, and normal intelligence.
Identifier: DOID:0050812
Synonyms: BCYM4; brachyolmia type 4 with mild epiphyseal and metaphyseal changes; PAPSS2-RELATED CONDITION; SEMD, Pakistani type; spondylodysplasia and premature pubarche; SPONDYLOEPIMETAPHYSEAL DYSPLASIA, PAPSS2 TYPE
Parent terms: is a autosomal recessive disease; is a spondyloepimetaphyseal dysplasia; is a Growth Disorders; is a Precocious Puberty
Evidence codes: IEA electronic annotation

Associated genes (1):
- papss2 (3'-phosphoadenosine 5'-phosphosulfate synthase 2): implicated via orthology, IEA based on PAPSS2 (Hsa), Papss2 (Mmu)
